aldehyde dehydrogenase (NAD+) activity
Danio rerio, Gene Ontology annotations

Catalysis of the reaction: an aldehyde + H2O + NAD+ = a carboxylate + 2 H+ + NADH.

Identifier: GO:0004029
Parent terms: is a aldehyde dehydrogenase [NAD(P)+] activity
Child terms with annotated genes: retinal dehydrogenase (NAD+) activity (1); L-glutamate gamma-semialdehyde dehydrogenase (NAD+) activity (1); succinate-semialdehyde dehydrogenase (NAD+) activity (1); betaine-aldehyde dehydrogenase (NAD+) activity (1); formaldehyde dehydrogenase (NAD+) activity (1); aminobutyraldehyde dehydrogenase (NAD+) activity (2); aminomuconate-semialdehyde dehydrogenase (NAD+) activity (1); 4-trimethylammoniobutyraldehyde dehydrogenase (NAD+) activity (3); farnesal dehydrogenase (NAD+) activity (2)
Aspect: molecular function
Evidence codes: IBA biological aspect of ancestor; IEA electronic annotation; ISS sequence or structural similarity

Genes annotated directly (9):
- aldh16a1 (aldehyde dehydrogenase 16 family, member A1): enables, IBA
- aldh1l2 (aldehyde dehydrogenase 1 family, member L2): enables, IBA
- aldh3a2a (aldehyde dehydrogenase 3 family, member A2a): enables, IEA
- aldh3a2b (aldehyde dehydrogenase 3 family, member A2b): enables, IEA; IBA
- aldh3b4 (aldehyde dehydrogenase 3 family, member B4): enables, IBA
- aldh7a1 (aldehyde dehydrogenase 7 family, member A1): enables, IEA; ISS
- aldh9a1a.1 (aldehyde dehydrogenase 9 family, member A1a, tandem duplicate 1): enables, IEA; ISS
- aldh9a1a.2 (aldehyde dehydrogenase 9 family, member A1a, tandem duplicate 2): enables, IEA
- aldh9a1b (aldehyde dehydrogenase 9 family, member A1b): enables, IEA; ISS

Further genes annotated to more specific terms (4):
- aldh8a1 (aldehyde dehydrogenase 8 family, member A1)
- adh8b (alcohol dehydrogenase 8b)
- aldh5a1 (aldehyde dehydrogenase 5 family, member A1 (succinate-semialdehyde dehydrogenase))
- aldh4a1 (aldehyde dehydrogenase 4 family, member A1)
